Organism: Canis lupus familiaris
Source: Gene Ontology annotations
Aspect: biological process
Evidence codes: IEA electronic annotation; ISS sequence or structural similarity

Genes annotated directly (1):
- BMP7 (bone morphogenetic protein 7): involved in, IEA; ISS

Genes annotated directly: involved in, IEA (4):
SMAD2 PRICKLE1 TEAD2 SOX4

Further genes annotated to more specific terms (99):
- JAG1 (jagged canonical Notch ligand 1)
- LOC609612 (folate receptor alpha)
- SMO (smoothened, frizzled class receptor)
- PKD2 (polycystin 2, transient receptor potential cation channel)
- SNAI1 (snail family transcriptional repressor 1)
- CORO1C (coronin 1C)
- SEMA3F (semaphorin 3F)
- ADAMTS5 (ADAM metallopeptidase with thrombospondin type 1 motif 5)
- SMAD4 (SMAD family member 4)
- MESP1 (mesoderm posterior bHLH transcription factor 1)
- TAF10 (TATA-box binding protein associated factor 10)
- NOTCH1 (notch receptor 1)
- HEYL (hes related family bHLH transcription factor with YRPW motif like)
- DAND5 (DAN domain BMP antagonist family member 5)
- MSX1 (msh homeobox 1)
- HAS2 (hyaluronan synthase 2)
- GATA4 (GATA binding protein 4)
- CUL7 (cullin 7)
- SEMA4G (semaphorin 4G)
- TGFBR2 (transforming growth factor beta receptor 2)
- EDN1 (endothelin 1)
- OSR1 (odd-skipped related transcription factor 1)
- SEMA3A (semaphorin 3A)
- TBX2 (T-box transcription factor 2)
- SEMA4F (ssemaphorin 4F)
- SIX2 (SIX homeobox 2)
- SEMA4C (semaphorin 4C)
- SEMA7A (semaphorin 7A)
- FN1 (fibronectin 1)
- HTR2B (5-hydroxytryptamine receptor 2B)
- SLC39A10 (solute carrier family 39 member 10)
- NRP1 (neuropilin 1)
- TBX20 (T-box transcription factor 20)
- KBTBD8 (kelch repeat and BTB domain containing 8)
- DDX5 (DEAD-box helicase 5)
- TGFB1 (transforming growth factor beta 1)
- SEMA6B (semaphorin 6B)
- SOX10 (SRY-box transcription factor 10)
- ISL1 (ISL LIM homeobox 1)
- SEMA4A (semaphorin 4A)
- TGFB2 (transforming growth factor beta 2)
- SEMA6A (semaphorin 6A)
- ACVR1 (activin A receptor type 1)
- ENG (endoglin)
- SEMA3E (semaphorin 3E)
- BMPR2 (bone morphogenetic protein receptor type 2)
- PEF1 (penta-EF-hand domain containing 1)
- TGFBR3 (transforming growth factor beta receptor 3)
- TASOR (transcription activation suppressor)
- ZFP64 (ZFP64 zinc finger protein)
- SEMA3D (semaphorin 3D)
- SIX4 (SIX homeobox 4)
- ERBB4 (erb-b2 receptor tyrosine kinase 4)
- GATA5 (GATA binding protein 5)
- BMPR1A (bone morphogenetic protein receptor type 1A)
- SNAI2 (snail family transcriptional repressor 2)
- SLC39A6 (solute carrier family 39 member 6)
- OTUD5 (OTU deubiquitinase 5)
- SEMA5A (semaphorin 5A)
- NRP2 (neuropilin 2)
- SOX8 (SRY-box transcription factor 8)
- SFRP2 (secreted frizzled related protein 2)
- GFAP (glial fibrillary acidic protein)
- TCF21 (transcription factor 21)
- HAND2 (heart and neural crest derivatives expressed 2)
- AMH (anti-Mullerian hormone)
- SEMA3G (semaphorin 3G)
- SEMA4D (semaphorin 4D)
- BMP4 (bone morphogenetic protein 4)
- TRIM28 (tripartite motif containing 28)
- LRP6 (LDL receptor related protein 6)
- FRZB (frizzled related protein)
- HEY2 (hes related family bHLH transcription factor with YRPW motif 2)
- SEMA5B (semaphorin 5B)
- PAX1 (paired box 1)
- PHACTR4 (phosphatase and actin regulator 4)
- NOLC1 (nucleolar and coiled-body phosphoprotein 1)
- SOX9 (SRY-box transcription factor 9)
- CITED2 (Cbp/p300 interacting transactivator with Glu/Asp rich carboxy-terminal domain 2)
- GSC (goosecoid homeobox)
- SACK1D (scaffolding CK1 anchoring protein D)
- NOG (noggin)
- AKNA (AT-hook transcription factor)
- CHRD (chordin)
- EDNRA (endothelin receptor type A)
- HIF1A (hypoxia inducible factor 1 subunit alpha)
- WNT5A (Wnt family member 5A)
- LOC479761 (monocyte to macrophage differentiation factor 2)
- TCOF1 (treacle ribosome biogenesis factor 1)
- SEMA6C (semaphorin 6C)
- SEMA4B (semaphorin 4B)
- SEMA3C (semaphorin 3C)
- WNT11 (Wnt family member 11)
- SEMA6D (semaphorin 6D)
- SP6 (Sp6 transcription factor)
- DDX17 (DEAD-box helicase 17)
- FOXF1 (forkhead box F1)
- SEMA3B (semaphorin 3B)
- GSK3B (glycogen synthase kinase 3 beta)

GO term: mesenchyme development
The process whose specific outcome is the progression of a mesenchymal tissue over time, from its formation to the mature structure. A mesenchymal tissue is made up of loosely packed stellate cells.
Identifier: GO:0060485
Synonyms: mesenchymal development
Parent terms: is a tissue development; is a animal gross anatomical part developmental process; part of animal organ development
Child terms with annotated genes: endocardial cushion development (22); gonadal mesoderm development (1); lateral mesoderm development (5); mesenchymal cell differentiation (79); lung-associated mesenchyme development (1); sclerotome development (2); kidney mesenchyme development (7); mesenchyme morphogenesis (19); metanephric cortex development (1)
